Organism: Homo sapiens
Source: Harmonizome
Chemical ligand-receptor interactions curated by experts

[3H]BK (human mouse rat): BDKRB2
[125I]CCL7 (human): CCR1, CCR2, CCR3
[125I]glucagon (human mouse rat): GCGR
des-His1-[Leu4-Glu9]glucagon-NH2: GCGR
β-alanine: MRGPRD
[3H]L-aspartic acid: SLC1A1, SLC1A2, SLC1A3, SLC1A6, SLC1A7
chlorzoxazone: KCNN2, KCNN4
  A member of the class of 1,3-benzoxazoles that is 1,3-benzoxazol-2-ol in which the hydrogen atom at position 5 is substituted by chlorine. A centrally acting muscle relaxant with sedative properties, it is used for the symptomatic treatment of painful muscle spasm. (Chemical Entities of Biological Interest Ontology, CHEBI_3655)
[125I]astressin: CRHR1, CRHR2
[3H]A-585539: CHRNA7
TIP39-(9-39) (human/bovine): PTH1R
[3H]LTE4: OXGR1
12R-HETE: LTB4R
  A HETE having a (12R)-hydroxy group and (5Z)-, (8Z)-, (10E)- and (14Z)-double bonds. (Chemical Entities of Biological Interest Ontology, CHEBI_34144)
[3H]rauwolscine: ADRA2A, ADRA2B, ADRA2C, HTR2B
[3H]AZ11637326: CHRNA7
[125I]BgK (W5Y / Y26F): KCNA6
d(CH2)5[Tyr(Me)2 Thr4 Tyr(3125I)-NH29]OVT: AVPR1A, OXTR
[14C]acetylCoA: SLC33A1
[125I]iodophenpropit: HRH3
hydroxyurea: RRM1, RRM2
  A member of the class of ureas that is urea in which one of the hydrogens is replaced by a hydroxy group. An antineoplastic used in the treatment of chronic myeloid leukaemia as well as for sickle-cell disease. (Chemical Entities of Biological Interest Ontology, CHEBI_44423)
(2R)-N-[(2S)-1-[(4-carbamimidoylphenyl)methylamino]-3-hydroxy-1-oxopropan-2-yl]-3-hydroxy-2-(phenylmethylsulfonylamino)propanamide: PLAU
2-furoyl-LIGRL[N[3H]propionyl]-O-NH2: F2RL1
[D-Ala2 F5 Phe4]dynorphin-(1-17)-NH2: OPRK1
[125I]kisspeptin-13 (human): KISS1R
[Leu31 Pro34]NPY: NPY1R, NPY2R, NPY4R
dopamine: DRD1, DRD2, DRD3, DRD4, DRD5
  Catechol in which the hydrogen at position 4 is substituted by a 2-aminoethyl group. (Chemical Entities of Biological Interest Ontology, CHEBI_18243)
[3H]dDAVP: AVPR2
[3H]YM298198: GRM1
[125I]PrRP-20 (human): PRLHR
2-(3-chlorophenyl)histamine: HRH1
ω-conotoxin CVIB: CACNA1A, CACNA1B

Collection: Guide to Pharmacology Chemical Ligands of Receptors
